Thyroid Diseases
Homo sapiens, Enrichr library PhenGenI Association 2021

Set type: genes mapped to variants associated with a trait
Resource: https://www.ncbi.nlm.nih.gov/gap/phegeni

Genes (86):
- ANKRD55 (ankyrin repeat domain 55)
- ATP8A2P1 (ATPase phospholipid transporting 8A2 pseudogene 1)
- CYTL1 (cytokine like 1)
- IL2RA (interleukin 2 receptor subunit alpha)
- IL10 (interleukin 10)
- FUT2 (fucosyltransferase 2 (H blood group))
- SMAD3 (SMAD family member 3)
- LINC00460 (long independently transcribed non-coding RNA 460)
- SUOX (sulfite oxidase)
- PDE4A (phosphodiesterase 4A)
- TNFSF15 (TNF superfamily member 15)
- MAPRE1P1 (MAPRE1 pseudogene 1)
- IGF2-AS (IGF2 antisense RNA)
- SLC9A4 (solute carrier family 9 member A4)
- HNRNPA1P41 (heterogeneous nuclear ribonucleoprotein A1 pseudogene 41)
- ADGRL2 (adhesion G protein-coupled receptor L2)
- STMN3 (stathmin 3)
- LOC401478 (uncharacterized LOC401478)
- MIR1305 (microRNA 1305)
- ADCY7 (adenylate cyclase 7)
- CARD9 (caspase recruitment domain family member 9)
- RPSAP64 (ribosomal protein SA pseudogene 64)
- SLC25A27 (solute carrier family 25 member 27)
- MAGI3 (membrane associated guanylate kinase, WW and PDZ domain containing 3)
- ALDH7A1P4 (aldehyde dehydrogenase 7 family member A1 pseudogene 4)
- FNBP1 (formin binding protein 1)
- SRRM1P3 (serine/arginine repetitive matrix 1 pseudogene 3)
- CLNK (cytokine dependent hematopoietic cell linker)
- UQCRHP1 (ubiquinol-cytochrome c reductase hinge protein pseudogene 1)
- CFB (complement factor B)
- LINC00892 (long independently transcribed non-coding RNA 892)
- PTPN22 (protein tyrosine phosphatase non-receptor type 22)
- VAV3 (vav guanine nucleotide exchange factor 3)
- SLC25A38P1 (SLC25A38 pseudogene 1)
- PHTF1 (putative homeodomain transcription factor 1)
- LOC101929072
- NKD1 (NKD inhibitor of Wnt signaling pathway 1)
- IGF2 (insulin like growth factor 2)
- RNU4ATAC2P (RNA, U4atac small nuclear 2, pseudogene)
- CRB1 (crumbs cell polarity complex component 1)
- KEAP1 (kelch like ECH associated protein 1)
- DCTD (dCMP deaminase)
- SBK1 (SH3 domain binding kinase 1)
- LOC101926934
- BTNL2 (butyrophilin like 2)
- LDHAP1 (lactate dehydrogenase A pseudogene 1)
- RNPS1P1 (RNA binding protein with serine rich domain 1 pseudogene 1)
- MIR4772 (microRNA 4772)
- BCL2L15 (BCL2 like 15)
- NKX2-3 (NK2 homeobox 3)
- GMEB2 (glucocorticoid modulatory element binding protein 2)
- CARINH (colitis associated IRF1 antisense regulator of intestinal homeostasis)
- LINC00603 (long independently transcribed non-coding RNA 603)
- ZPBP2 (zona pellucida binding protein 2)
- ZMIZ1 (zinc finger MIZ-type containing 1)
- ATXN2L (ataxin 2 like)
- AP4B1-AS1 (AP4B1 antisense RNA 1)
- LURAP1L-AS1 (LURAP1L antisense RNA 1)
- LINC00243 (long independently transcribed non-coding RNA 243)
- PTGER4 (prostaglandin E receptor 4)
- ATG16L1 (autophagy related 16 like 1)
- SNORD61 (small nucleolar RNA, C/D box 61)
- RPL23AP12 (ribosomal protein L23a pseudogene 12)
- GPR35 (G protein-coupled receptor 35)
- RPS14P1 (ribosomal protein S14 pseudogene 1)
- NCR3 (natural cytotoxicity triggering receptor 3)
- ADRA1B (adrenoceptor alpha 1B)
- ZNF365 (zinc finger protein 365)
- LURAP1L (leucine rich adaptor protein 1 like)
- MIR934 (microRNA 934)
- ERAP2 (endoplasmic reticulum aminopeptidase 2)
- LINC01250 (long independently transcribed non-coding RNA 1250)
- IL23R (interleukin 23 receptor)
- RPL35P9 (ribosomal protein L35 pseudogene 9)
- LINC00993 (long independently transcribed non-coding RNA 993)
- NPIPB6 (nuclear pore complex interacting protein family member B6)
- GSDMB (gasdermin B)
- DAG1 (dystroglycan 1)
- SLC25A28 (solute carrier family 25 member 28)
- TRIM31 (tripartite motif containing 31)
- IL21-AS1 (IL21 antisense RNA 1)
- INS-IGF2 (INS-IGF2 readthrough)
- AIMP1P2 (aminoacyl tRNA synthetase complex interacting multifunctional protein 1 pseudogene 2)
- JAK2 (Janus kinase 2)
- LRRK2 (leucine rich repeat kinase 2)
- TAP2 (transporter 2, ATP binding cassette subfamily B member)
